# Leigh Syndrome, X-Linked

Organism: Homo sapiens
Source: Rat Genome Database disease ontology annotations
Evidence codes: IAGP association of genotype and phenotype

Genes annotated directly (1):
- PDHA1 (pyruvate dehydrogenase E1 subunit alpha 1): IAGP from ClinVar PMID:10679936; IAGP from ClinVar PMID:16552546; IAGP from ClinVar PMID:20002461; 6 more

Identifier: DOID:9005926
Parent terms: is a X-linked monogenic disease; is a Leigh disease
